# Kinome_800

Organism: Homo sapiens
Source: DSigDB
Evidence: kinase inhibitor profiling, Roche panel

Targets (23):
- CDK5 (cyclin dependent kinase 5): Ki 0.630957 nM
- CDK7 (cyclin dependent kinase 7): Ki 10.0 nM
- CLK2 (CDC like kinase 2): Ki 0.794328 nM
- CLK4 (CDC like kinase 4): Ki 0.316228 nM
- DAPK3 (death associated protein kinase 3): Ki 5.01187 nM
- DYRK1A (dual specificity tyrosine phosphorylation regulated kinase 1A): Ki 0.398107 nM
- DYRK1B (dual specificity tyrosine phosphorylation regulated kinase 1B): Ki 1.0 nM
- FLT1 (fms related receptor tyrosine kinase 1): Ki 0.630957 nM
- GSK3A (glycogen synthase kinase 3 alpha): Ki 1.25893 nM
- GSK3B (glycogen synthase kinase 3 beta): Ki 2.51189 nM
- KDR (kinase insert domain receptor): Ki 0.630957 nM
- LRRK2 (leucine rich repeat kinase 2): Ki 6.30957 nM
- MAP4K4 (mitogen-activated protein kinase kinase kinase kinase 4): Ki 5.01187 nM
- MST1R (macrophage stimulating 1 receptor): Ki 1.58489 nM
- NTRK2 (neurotrophic receptor tyrosine kinase 2): Ki 5.01187 nM
- PDGFRB (platelet derived growth factor receptor beta): Ki 3.16228 nM
- PRKAA1 (protein kinase AMP-activated catalytic subunit alpha 1): Ki 3.16228 nM
- PRKACA (protein kinase cAMP-activated catalytic subunit alpha): Ki 1.25893 nM
- PRKCQ (protein kinase C theta): Ki 3.98107 nM
- RET (ret proto-oncogene): Ki 5.01187 nM
- ROCK1 (Rho associated coiled-coil containing protein kinase 1): Ki 3.98107 nM
- RPS6KA3 (ribosomal protein S6 kinase A3): Ki 5.01187 nM
- TBK1 (TANK binding kinase 1): Ki 7.94328 nM
